# embryonic segment

Organism: Drosophila melanogaster
Source: Alliance of Genome Resources curated wild-type expression

Any segment of the embryo.

Genes expressed here (3):
- pan (pangolin): (embryonic stage 11, in situ reporter) PMID:10659782; (embryonic stage 12, in situ reporter) PMID:10659782; 1 more
- nmo (nemo): (embryonic stage 9, RNA in situ) PMID:11231065; (embryonic stage 11, RNA in situ) PMID:11231065; 2 more
- Awh (Arrowhead): (embryonic stage 13, RNA in situ) PMID:23383144

Further genes annotated to more specific terms (252):
18w, abd-A, Abd-B, Agps, al, alpha-Catr, amos, Antp, aop, aos, AOX3, ap, apt, ara, ase, Atg13, ato, B-H1, bab1, bbg, BicD, Bili, bru3, bsk, btd,
cas, cato, caup, CCAP-R, CCHa2-R, CG10064, CG11409, CG11883, CG12869, CG12911, CG13043, CG13318, CG13643, CG14253, CG14868, CG14968, CG15544, CG17572, CG18135, CG18675, CG31036, CG32137, CG3257, CG33111, CG3618,
CG3961, CG4133, CG42663, CG42749, CG45263, CG6569, CG6847, CG7300, CG7381, CG8726, CG9135, CG9395, ChT, cnc, Con, Cp110, cpo, Cpr65Ec, Crk, ct, Cyp6a13, dac, DCX-EMAP, Debcl, Dfd,
Dh31, Dh44, dib, dila, disco, Dll, Dnaaf4, Dnaaf6, dnd, dpn, dpp, Dr, Dredd, dsf, e, E(spl)m3-HLH, E(spl)m5-HLH, E(spl)m7-HLH, E(spl)m8-HLH, E(spl)mbeta-HLH, E(spl)mdelta-HLH, E(spl)mgamma-HLH, Egfr, ems, en,
EndoB, esg, Ets65A, eve, ey, eya, eyg, Fatp2, fd96Ca, Fer3, Flo1, FMRFaR, for, FoxL1, foxo, FucT6, fuss, gcm2, Gdi, Glut1, Gmap, grh, gsb, gsb-n, GstD8,
ham, hebe, heca, Hey, HGTX, hh, hkb, Hs3st-A, hth, IFT46, in, ind, insc, jing, Kal1, kat-60L1, kn, kraken, KrT95D, ktub, Kua, l(2)00297, l(2)10481, lab, lbe,
Lim1, Lk, lms, lncRNA:iab8, lush, maf-S, mars, Mip, mir-iab-4, mir-iab-8, mthl3, mys, N, nau, nerfin-1, NetB, nSyb, nub, nudC, nw, oaf, Obp19c, Obp28a, Obp56b, Obp56c,
Obp56d, Obp56e, Obp56g, Obp56h, Obp57c, Obp99a, oc, onecut, Optix, ovo, pb, pdm2, Picot, pnr, pnt, Poxm, Poxn, prd, pros, qsm, qtc, Rab3, rau, Rfx, rho,
rn, robo2, Rop, rpr, rst, Rx, salm, sc, sca, Scr, scro, sd, Sdb, sens, Ser, Sgsh, shg, skl, slou, slp1, slp2, sna, so, Sp1, SP1029,
spas, ss, sv, Taldo, Ten-a, TfAP-2, tgo, tld, tll, toe, Toll-7, toy, trh, tsh, TwdlE, twz, Ubx, unpg, VhaAC45RP, vnd, vri, vvl, wb, wg, Wnt2,
Wnt5, Yp1

Identifier: FBbt:00000154
Parent terms: is a segment; part of embryo
Child terms with annotated genes: embryonic head segment (193); embryonic thoracic segment (61); embryonic abdominal segment (56); embryonic neuromere (26)
